Gene set: nucleosomes
Species: Homo sapiens
Database: Harmonizome dataset GeneRIF Biological Term Annotations
Set type: biological term
Association: gene-biological term associations from literature-supported statements describing functions of genes
Measurement: association by literature curation

Genes (53):
- ACTR8 (actin related protein 8)
- AGER (advanced glycosylation end-product specific receptor)
- AICDA (activation induced cytidine deaminase)
- ASF1B (anti-silencing function 1B histone chaperone)
- BAZ1A (bromodomain adjacent to zinc finger domain 1A)
- BLM (BLM RecQ like helicase)
- CBX5 (chromobox 5)
- CENPA (centromere protein A)
- CENPB (centromere protein B)
- CENPN (centromere protein N)
- CHD1L (chromodomain helicase DNA binding protein 1 like)
- CHD4 (chromodomain helicase DNA binding protein 4)
- CHD5 (chromodomain helicase DNA binding protein 5)
- CNOT8 (CCR4-NOT transcription complex subunit 8)
- CSF2 (colony stimulating factor 2)
- CTCF (CCCTC-binding factor)
- CXCL8 (C-X-C motif chemokine ligand 8)
- DNMT3A (DNA methyltransferase 3 alpha)
- DNMT3B (DNA methyltransferase 3 beta)
- EP300 (EP300 lysine acetyltransferase)
- ERCC6 (ERCC excision repair 6, chromatin remodeling factor)
- ERCC6L (ERCC excision repair 6 like DNA helicase)
- H2AX (H2A.X variant histone)
- H2AZ1 (H2A.Z variant histone 1)
- H3C14 (H3 clustered histone 14)
- HJURP (Holliday junction recognition protein)
- HMGA2 (high mobility group AT-hook 2)
- HMGB1 (high mobility group box 1)
- HMGN2 (high mobility group nucleosomal binding domain 2)
- HNRNPU (heterogeneous nuclear ribonucleoprotein U)
- KDM1A (lysine demethylase 1A)
- KMT2A (lysine methyltransferase 2A)
- KRT19 (keratin 19)
- MLH1 (mutL homolog 1)
- MLLT10 (MLLT10 histone lysine methyltransferase DOT1L cofactor)
- NFAT5 (nuclear factor of activated T cells 5)
- PARP1 (poly(ADP-ribose) polymerase 1)
- PGK2 (phosphoglycerate kinase 2)
- PGR (progesterone receptor)
- PLG (plasminogen)
- PRKDC (protein kinase, DNA-activated, catalytic subunit)
- RAD51 (RAD51 recombinase)
- RBBP4 (RB binding protein 4, chromatin remodeling factor)
- RCOR1 (REST corepressor 1)
- RNF168 (ring finger protein 168)
- RNF2 (ring finger protein 2)
- SMARCA4 (SWI/SNF related BAF chromatin remodeling complex subunit ATPase 4)
- SSRP1 (structure specific recognition protein 1)
- TERF1 (telomeric repeat binding factor 1)
- TERF2 (telomeric repeat binding factor 2)
- TLR9 (toll like receptor 9)
- XPC (XPC complex subunit, DNA damage recognition and repair factor)
- XRCC6 (X-ray repair cross complementing 6)
